# immune dysregulation, neurodevelopmental defects, and colitis

Organism: Xenopus tropicalis
Source: Alliance of Genome Resources disease annotations
Evidence codes: IEA electronic annotation

A physical disorder characterized by eye and brain abnormalities, inflammatory bowel disease, immune dysregulation, and other developmental issues that has material basis in homozygous or compound heterozygous mutation in the ITGAV gene on chromosome 2q32.

Associated genes (1):
- itgav (integrin subunit alpha V): implicated via orthology, IEA based on ITGAV (Hsa)

Identifier: DOID:0070720
Synonyms: IDNDC
Parent terms: is a autosomal recessive disease; is a physical disorder
